UMP salvage (GO:0044206)
Mus musculus, miEAA, GO Annotations indirect mature

microRNAs (2):
mmu-miR-124-3p, mmu-miR-297a-5p
